SUNITINIB
Homo sapiens, DGIdb

Targets (42):
- BAP1 (BRCA1 associated deubiquitinase 1): CIViC
- CA9 (carbonic anhydrase 9): CGI
- CSF1R (colony stimulating factor 1 receptor): inhibitor; ChEMBL, TEND
- CXCL8 (C-X-C motif chemokine ligand 8): PharmGKB
- CYP3A4 (cytochrome P450 family 3 subfamily A member 4): PharmGKB
- EWSR1 (EWS RNA binding protein 1): CIViC
- FGFR1 (fibroblast growth factor receptor 1): inhibitor; GuideToPharmacology, JAX-CKB
- FGFR2 (fibroblast growth factor receptor 2): JAX-CKB, PharmGKB
- FLT1 (fms related receptor tyrosine kinase 1): inhibitor; CGI, ChEMBL, DTC, MyCancerGenomeClinicalTrial, TALC, TEND, TdgClinicalTrial
- FLT3 (fms related receptor tyrosine kinase 3): inhibitor; CIViC, COSMIC, ChEMBL, GuideToPharmacology, JAX-CKB, MyCancerGenome, MyCancerGenomeClinicalTrial, TALC, TEND, TdgClinicalTrial
- FLT4 (fms related receptor tyrosine kinase 4): inhibitor; ChEMBL, GuideToPharmacology, MyCancerGenomeClinicalTrial, PharmGKB, TALC, TEND, TdgClinicalTrial
- HIF1A (hypoxia inducible factor 1 subunit alpha): CGI
- HMOX1 (heme oxygenase 1): CIViC
- IL4R (interleukin 4 receptor): PharmGKB
- KDM5C (lysine demethylase 5C): CIViC
- KDR (kinase insert domain receptor): inhibitor; CIViC, ChEMBL, DTC, GuideToPharmacology, MyCancerGenome, MyCancerGenomeClinicalTrial, TALC, TEND, TTD, TdgClinicalTrial
- KIT (KIT proto-oncogene, receptor tyrosine kinase): inhibitor; CGI, CIViC, COSMIC, ChEMBL, DoCM, GuideToPharmacology, JAX-CKB, MyCancerGenome, MyCancerGenomeClinicalTrial, OncoKB, PharmGKB, TALC, TEND, TdgClinicalTrial
- LATS1 (large tumor suppressor kinase 1): inhibitor; GuideToPharmacology
- LATS2 (large tumor suppressor kinase 2): inhibitor; GuideToPharmacology
- MKI67 (marker of proliferation Ki-67): CGI
- NOS3 (nitric oxide synthase 3): DTC, PharmGKB
- NR1I2 (nuclear receptor subfamily 1 group I member 2): PharmGKB
- NR1I3 (nuclear receptor subfamily 1 group I member 3): PharmGKB
- PBRM1 (polybromo 1): CIViC, JAX-CKB
- PDGFA (platelet derived growth factor subunit A): inhibitor; MyCancerGenomeClinicalTrial
- PDGFB (platelet derived growth factor subunit B): inhibitor; CIViC, MyCancerGenomeClinicalTrial
- PDGFC (platelet derived growth factor C): inhibitor; MyCancerGenomeClinicalTrial
- PDGFD (platelet derived growth factor D): inhibitor; MyCancerGenomeClinicalTrial
- PDGFRA (platelet derived growth factor receptor alpha): inhibitor; CGI, CIViC, COSMIC, ChEMBL, DoCM, MyCancerGenomeClinicalTrial, TEND, TdgClinicalTrial
- PDGFRB (platelet derived growth factor receptor beta): inhibitor; CIViC, ChEMBL, GuideToPharmacology, MyCancerGenome, PharmGKB, TALC, TEND, TdgClinicalTrial
- POR (cytochrome p450 oxidoreductase): PharmGKB
- PTEN (phosphatase and tensin homolog): JAX-CKB
- PTPN12 (protein tyrosine phosphatase non-receptor type 12): CIViC
- PTPRB (protein tyrosine phosphatase receptor type B): CIViC
- RET (ret proto-oncogene): inhibitor; CGI, CIViC, ChEMBL, DoCM, GuideToPharmacology, JAX-CKB, MyCancerGenome, NCI, TALC, TEND, TdgClinicalTrial
- SLC22A5 (solute carrier family 22 member 5): PharmGKB
- SLCO1B3 (solute carrier organic anion transporter family member 1B3): PharmGKB
- TP53 (tumor protein p53): JAX-CKB
- VEGFA (vascular endothelial growth factor A): PharmGKB
- VEGFC (vascular endothelial growth factor C): CIViC
- VHL (von Hippel-Lindau tumor suppressor): CGI, JAX-CKB
- YES1 (YES proto-oncogene 1, Src family tyrosine kinase): DTC
